postsynaptic density organization
Homo sapiens, Gene Ontology annotations

A process that results in the assembly, arrangement of constituent parts, or disassembly of a postsynaptic density, a region that lies adjacent to the cytoplasmic face of the postsynaptic membrane at excitatory synapse.

Identifier: GO:0097106
Synonyms: post synaptic density organization; post-synaptic density organization; postsynaptic density organisation; PSD organization
Parent terms: is a postsynaptic specialization organization
Child terms with annotated genes: postsynaptic density assembly (12); postsynaptic density protein 95 clustering (6); maintenance of postsynaptic specialization structure (16)
Aspect: biological process
Evidence codes: IBA biological aspect of ancestor; IEA electronic annotation; ISS sequence or structural similarity

Genes annotated directly (2):
- CNTNAP1 (contactin associated protein 1): involved in, IEA
- TMEM108 (transmembrane protein 108): involved in, ISS; IBA; IEA

Further genes annotated to more specific terms (29):
ARF6, C1QL2, C1QL3, CADM1, CSMD2, DLG1, DLG2, DLG3, DLG4, GIT1, ITGB3, LRRC4, NLGN1, NLGN2, NPTX1, NRXN1, NRXN2, NRXN3, OPHN1, PPFIA2, PRICKLE1, PTEN, RAPSN, RELN, SHANK1,
SHANK3, SYNGAP1, TANC2, ZDHHC12
